# CSRNP3 (cysteine and serine rich nuclear protein 3)

Organism: Homo sapiens
Source: ChEA3 tissue library, urinary
Content: genes co-expressed with the factor in samples of this tissue

Co-expressed genes (300):
ADGRL3 ERBB4 KCNT2 PTPRG PTPN4 SENP7 SF3B1 N4BP2 KIDINS220 PYGO1 ATP8A1 KLF12 FAT4 DZIP3 ATF2 AASDH HOOK1 MAGI3 ZNF148 ATRNL1 SEMA3D SMARCAD1 PARD3B PABPC4L ZNF644
LCORL SLC25A36 RSBN1 EFCAB7 EPHA4 HFM1 WDR35 PCM1 ADGRL2 PLCH1 ZDBF2 TTC14 TTC21B SESN3 FAT3 APPL1 COL25A1 DOK6 PREPL ZDHHC17 SP3 ZNF197 RO60 DNAH7 PIKFYVE
ZNF678 KANSL1L SCN7A ZFYVE16 PRKAA2 STON1 FRAS1 TRMT13 SPAST GAB1 TIA1 FAM117B DNM3 ST6GAL2 CRBN PPP1R9A NAALAD2 HMCN1 PRMT9 SMAD9 ZNF501 LIFR CAMK2D TUT4 CENPC
GUCY1A1 RANBP2 WDR19 TBC1D19 DPY19L3 GUCY1B1 SMAD4 EPB41L5 ZBTB41 GCFC2 B3GALT2 LRP6 ZBBX RFX3 POLR2M APC EPM2AIP1 DNAH6 ZBTB10 ETNK1 STAG1 REST VWC2L JMY CDKL2
MIB1 AGL PCDH18 BBX ROBO2 PHF3 GIGYF2 MAP9 DCAF17 KIF1B MAB21L2 MAP3K1 TBCK ROCK2 TSGA10 PDS5B ZC3H11A NBEA RNF150 EPHA7 UBR3 TRIM23 P2RY12 ST6GALNAC3 PDIK1L
TOGARAM1 CACHD1 MYO9A RGPD6 ZYG11B PCDH9 CGGBP1 ZNF594 AC005042.2 CC2D2A EPC2 FREM1 ZBTB37 AC159540.14 ZMYM4 MYH10 FUBP1 CEP162 CDON PDE5A SRBD1 KCNMB2 CDC42BPA ARL5A ALMS1
MAGI2 HNRNPLL C1QTNF7 LZTFL1 TRPC1 CFAP276 SEPSECS CCDC39 CNTN6 CDC14A STXBP4 PTAR1 ELMOD2 SETD2 ZRANB2 IFT80 SLC16A14 ZNF518B DCUN1D1 FBN2 RAB11FIP2 NFIA SLC39A10 IL17RD RMND5A
NRXN1 TSLIG2 RBMS3 ARHGAP20 RP11-766F14.2 MFSD8 ETAA1 FNBP1L BTBD8 NEXMIF STAM2 PHIP PELI2 MED12L RIF1 MTR NDST3 PRDM5 BMPR1B TPR SEPTIN11 EGFEM1P ALG10B PEG3 GXYLT2
NSD1 SP4 GPC6 LARP1B REV3L QKI METTL14 CPLANE1 MBD5 SYDE2 ZNF704 CLASP2 USP37 RUFY3 CFAP97 EFHC2 SMAD5 RCOR3 FMO6P ARHGEF33 ZZZ3 FLRT2 CATSPERT UTRN CCNL2P1
ZNF181 DOP1A ARB2A CHRM3 TASOR MIER3 RP11-366M4.11 USP24 ZNF654 AXDND1 TPM4P1 NR3C2 ZNF106 OPCML SOX5 MTCO1P46 ZNF354C ZEB2 CACNB4 NLGN1 AC016909.2 MARCHF6 RASSF9 NCKAP5 ITGA9
CDKL4 PPP4R2 GNPDA2 DMXL1 PLEKHA3 PPFIA2 ARMC3 MYOZ2 PTPRD GRIA2 SPEF2 DACH1 PMS1 SIKE1 ESRRG KIFAP3 RNF144A CNTN4 ASTN1 IVNS1ABP GPBP1 SETBP1 MSTN RBM45 CFAP126
MOB1B FZD3 FAM218A EXTL2 CLK1 CASD1 RP11-296O14.2 PTPN13 EVI5 MYNN PRTG LHCGR HCFC2 ZMYM1 SLC30A9 GCC2 SENP6 MACF1 VPS54 RNPC3 NOTCH2 CNTN1 PRDX3P4 FTOP1 SPATA6
